Peritubular myoid cells
Mus musculus, PanglaoDB

Organ: Reproductive
Germ layer: Mesoderm

Canonical markers (6):
- Myh11 (myosin, heavy polypeptide 11, smooth muscle)
- Myl9 (myosin, light polypeptide 9, regulatory)
- Tpm1 (tropomyosin 1, alpha)
- Tpm2 (tropomyosin 2, beta)
- Tpm4 (tropomyosin 4)
- Wnt2b (wingless-type MMTV integration siteWNT)

Other markers (19):
Aldh1a3 Apoa1 C7 Cilp Col15a1 Cyp1b1 Ephx1 Gstm3 Ints6 Kcnmb1 Lamb2 Lamc3 Mylip Osr2 Rarres2 Rasd1 Rnase1 Sat2 Tmem98
